Gene set: ESR2
Species: Homo sapiens
Database: Harmonizome dataset Pathway Commons Protein-Protein Interactions
Description: estrogen receptor 2 (ER beta). This gene encodes a member of the family of estrogen receptors and superfamily of nuclear receptor transcription factors. The gene product contains an N-terminal DNA binding domain and C-terminal ligand binding domain and is localized to the nucleus, cytoplasm, and mitochondria. Upon binding to 17beta-estradiol or related ligands, the encoded protein forms homo- or hetero-dimers that interact with specific DNA sequences to activate transcription. Some isoforms dominantly inhibit the activity of other estrogen receptor family members. Several alternatively spliced transcript variants of this gene have been described, but the full-length nature of some of these variants has not been fully characterized. [provided by RefSeq, Jul 2008] (NCBI Entrez Gene Database, 2100)
Link: http://www.ncbi.nlm.nih.gov/gene/2100
Set type: interacting protein
Association: protein-protein associations from low-throughput or high-throughput protein-protein interaction data
Measurement: association by data aggregation

Genes (388):
ABCC5, ACAD11, ACSM2B, ACTB, ACTN1, ACTN3, ACTR3, AKAP13, AKAP8, AKAP9, AKT1, ANAPC5, ANKFY1, AP2A1, ARG1, ARID5A, ARPC2, ASB2, ATAD3C, ATG2A, BAIAP2L1, BAZ1A, BCAS2, BCLAF1, BICD1,
BRD8, CALM1, CAND1, CCAR1, CCDC106, CCNC, CDC16, CDC5L, CDK8, CGN, CHM, CLASP2, CLCF1, CNN1, CNTRL, COIL, COPB2, COPG2, CPSF6, CPT1A, CREBBP, CSE1L, CTNNB1, CTTN, CWC15,
CWC27, DAP3, DBN1, DDX17, DDX39A, DDX3X, DDX41, DDX5, DDX50, DDX54, DLGAP4, DNTTIP1, DNTTIP2, DOK6, EDC4, EEF1A2, EFTUD2, EIF2A, EIF3I, EP300, EPB41L5, EPS15L1, ESR1, EXOSC10, EXOSC4,
FAM120A, FIP1L1, FLG, FLNB, FLNC, FMR1, FTSJ3, FXR2, GCC2, GFAP, GIGYF1, GNA11, GNA14, GNA15, GNAL, GNAQ, GNB1, GNB3, GNG2, GNL2, GNL3, GOLGA3, GOLGA4, GSN, GSPT1,
GTF3C1, GTF3C2, GTF3C3, GTF3C4, GTF3C5, GTPBP4, H1-2, H2BC12L, H4C6, HCFC1, HCFC2, HEATR4, HNRNPCL1, HNRNPH2, HP1BP3, HR, HSP90AA1, HSPA1B, HSPA6, HSPA8, HTATSF1, IL25, JMJD1C, KANK2, KAT5,
KATNAL2, KHDRBS1, KLF5, KRI1, LACTB, LAD1, LAMB1, LARP1, LAS1L, LCK, LIMA1, LONP1, LRRC1, LRRC59, LYAR, LYZ, MAD2L1, MAPK1, MAPK11, MDM2, MED1, MED10, MED12, MED13, MED14,
MED16, MED17, MED20, MED21, MED23, MED24, MED27, MED30, MED4, MED6, MED7, MEOX2, MIDEAS, MKI67, MKNK2, MLLT1, MMS19, MRPL44, MRPL45, MRPS15, MRPS17, MRPS2, MRPS21, MRPS22, MRPS27,
MRPS31, MRPS35, MRPS5, MRPS6, MRPS9, MSH2, MTA2, MYBBP1A, MYH13, MYH14, MYH4, MYH7, MYH7B, MYL6, MYLK2, MYO1C, MYO1D, MYO3B, MYOD1, NAT10, NBPF8, NCBP1, NCOA1, NCOA2, NCOA3,
NCOA6, NCOA7, NCOR1, NCOR2, NEBL, NEFH, NFKBIB, NKRF, NOLC1, NOP56, NOS3, NOTCH2NLA, NR0B1, NR0B2, NRIP1, NUP205, OXT, PABPC1L, PABPC3, PABPC5, PBRM1, PELP1, PES1, PIAS1, PIAS2,
PIAS3, PIK3R4, PIP, PKP3, PLA2G7, PLSCR1, PNRC1, PNRC2, POLR1E, POM121, PPARG, PPARGC1A, PPP5C, PPRC1, PRDX3, PRDX4, PREPL, PRKDC, PRKRA, PRMT2, PROSER2, PRPF31, PRPH, PRRC2C, PSMC3IP,
PSMC5, PSMD1, PSMD12, PTCD3, PTPN23, PURA, PURB, PWP1, RACK1, RALY, RBFOX2, RBM10, RBM14, RBM25, RBM28, RBM39, RBM43, RBM47, RBMXL2, REXO4, RFC1, RFC2, RFC4, RFX6, RIMS2,
RMDN3, RPF2, RPL10A, RPL13AP3, RPL17, RPL18A, RPL23, RPL23A, RPL29, RPL32, RPL36, RPL36AL, RPL3L, RPL7, RPL7A, RPLP0, RPLP0P6, RPS11, RPS13, RPS16, RPS17, RPS18, RPS20, RPS24, RPS25,
RPS26, RPS27L, RPS3, RPS4X, RPS4Y1, RPS6, RPS7, RPS9, RRBP1, RRP1, RRP12, RRP1B, RTCB, RXRA, SCN1A, SEMG2, SENP3, SERBP1, SERPINH1, SF1, SF3A1, SF3B3, SHROOM3, SIN3A, SIPA1L2,
SLC7A6, SMAD2, SMAD3, SMAD4, SMARCA5, SMARCC2, SMARCE1, SMC1A, SMN2, SMTN, SND1, SP1, SPOUT1, SPRR1B, SPTBN2, SRA1, SRC, SREBF1, SRRM2, SRSF2, SRSF5, SSR1, STAT5A, STAU1, STK31,
SURF6, SYNGAP1, TAF15, TCOF1, TEX10, THOC6, TOGARAM1, TRAM1, TRIM24, TRIM59, TRIP4, TTC21B, TXNRD1, UBA52, UBC, UBE3A, UBN1, UBR3, UTP14A, VIM, VMAC, VPS41, WDR18, WDR62, WIPI1,
WNK4, WWP1, YWHAH, YWHAQ, ZBTB17, ZC3H18, ZC3HAV1, ZFP91, ZFR, ZNF512B, ZNF638, ZNHIT3, ZSWIM9
